Organism: Xenopus tropicalis
Source: Gene Ontology annotations
Aspect: biological process
Evidence codes: IBA biological aspect of ancestor; IEA electronic annotation; IGI genetic interaction; ISS sequence or structural similarity

Genes annotated directly (5):
- rac1 (Rac family small GTPase 1): acts upstream of or within, IGI PMID:33318149
- limd1 (LIM domains containing 1): acts upstream of or within, ISS; IEA
- kbtbd8 (kelch repeat and BTB (POZ) domain containing 8): acts upstream of or within, IEA
- wtip (WT1 interacting protein): acts upstream of or within, IEA
- sox8 (SRY-box 8): involved in, IBA

Further genes annotated to more specific terms (30):
- sema7a (semaphorin 7A (John Milton Hagen blood group))
- sema6d (semaphorin 6D)
- sema4d (semaphorin 4D)
- sema3d (semaphorin 3D)
- foxd1 (forkhead box D1)
- tes (testin LIM domain protein)
- sema6c (semaphorin 6C)
- sema3a (semaphorin 3A)
- snai2 (snail family transcriptional repressor 2)
- sema4c (semaphorin 4C)
- sema3fl (semaphorin 3F like)
- sema4b (semaphorin 4B)
- elp3 (elongator acetyltransferase complex subunit 3)
- sema4a (sema domain, immunoglobulin domain (Ig), transmembrane domain (TM) and short cytoplasmic domain, (semaphorin) 4A)
- sema3c (semaphorin 3C)
- hmgn1 (high mobility group nucleosome binding domain 1)
- pwwp2a (PWWP domain containing 2A)
- sema6a (semaphorin 6A)
- phactr4 (phosphatase and actin regulator 4)
- sema3f (semaphorin 3F)
- sema6b (sema domain, transmembrane domain (TM), and cytoplasmic domain, (semaphorin) 6B)
- sox10 (SRY-box 10)
- sema5b (semaphorin 5B)
- pwwp2b (PWWP domain containing 2B)
- sema3b (semaphorin 3B)
- nrp1 (neuropilin 1)
- sema3e (semaphorin 3E)
- wnt11 (Wnt family member 11)
- snai1 (snail family zinc finger 1)
- coro1c (coronin 1C)

GO term: neural crest cell development
The process aimed at the progression of a neural crest cell over time, from initial commitment of the cell to its specific fate, to the fully functional differentiated cell.
Identifier: GO:0014032
Parent terms: is a stem cell development; part of neural crest cell differentiation
Child terms with annotated genes: neural crest cell migration (30)
